Organism: Sus scrofa
Source: Gene Ontology annotations
Aspect: biological process
Evidence codes: IBA biological aspect of ancestor; IEA electronic annotation

Genes annotated directly: involved in, IBA (4):
- PLCL1 (phospholipase C like 1 (inactive))
- PLCH1 (phospholipase C eta 1)
- PLCL2 (phospholipase C like 2)
- PLCE1 (phospholipase C epsilon 1)

Genes annotated directly: involved in, IEA (16):
- PIP5K1A (phosphatidylinositol-4-phosphate 5-kinase type 1 alpha)
- PIP5K1C (phosphatidylinositol-4-phosphate 5-kinase type 1 gamma)
- PIP4K2B (phosphatidylinositol-5-phosphate 4-kinase type 2 beta)
- PIP4K2A (phosphatidylinositol-5-phosphate 4-kinase type 2 alpha)
- MTMR8 (myotubularin related protein 8)
- PLCD1 (phospholipase C delta 1)
- OCRL (OCRL inositol polyphosphate-5-phosphatase)
- IP6K3 (inositol hexakisphosphate kinase 3)
- PIP5KL1 (phosphatidylinositol-4-phosphate 5-kinase like 1)
- PIP4K2C (phosphatidylinositol-5-phosphate 4-kinase type 2 gamma)
- PIP5K1B (phosphatidylinositol-4-phosphate 5-kinase type 1 beta)
- SYNJ2 (synaptojanin 2)
- LOC100739485 (phosphatidylinositol-3,5-bisphosphate 3-phosphatase MTMR6)
- MTMR7 (myotubularin related protein 7)
- PIKFYVE (phosphoinositide kinase, FYVE-type zinc finger containing)
- PLA2G3 (phospholipase A2 group III)

Genes annotated directly: involved in, IBA; IEA (5):
PLCB2 PLCG1 PLCH2 PLCB3 PLCG2

Further genes annotated to more specific terms (30):
- BPNT1 (3'(2'), 5'-bisphosphate nucleotidase 1)
- BPNT2 (3'(2'), 5'-bisphosphate nucleotidase 2)
- CDIPT (CDP-diacylglycerol--inositol 3-phosphatidyltransferase)
- FIG4 (FIG4 phosphoinositide 5-phosphatase)
- I3LAC4
- IMPA1 (inositol monophosphatase 1)
- IMPA2 (inositol monophosphatase 2)
- INPP1 (inositol polyphosphate-1-phosphatase)
- INPP5A (inositol polyphosphate-5-phosphatase A)
- INPP5B (inositol polyphosphate-5-phosphatase B)
- INPP5D (inositol polyphosphate-5-phosphatase D)
- INPP5E (inositol polyphosphate-5-phosphatase E)
- INPP5F (inositol polyphosphate-5-phosphatase F)
- INPP5J (inositol polyphosphate-5-phosphatase J)
- INPP5K (inositol polyphosphate-5-phosphatase K)
- INPPL1 (inositol polyphosphate phosphatase like 1)
- LOC106510645 (myotubularin-related protein 9-like)
- LPGAT1 (lysophosphatidylglycerol acyltransferase 1)
- MBOAT7 (membrane bound O-acyltransferase domain containing 7)
- MTM1 (myotubularin 1)
- MTMR1 (myotubularin related protein 1)
- MTMR2 (myotubularin related protein 2)
- MTMR3 (myotubularin related protein 3)
- MTMR4 (myotubularin related protein 4)
- MTMR9 (myotubularin related protein 9)
- PI4K2A
- PIP4P1 (phosphatidylinositol-4,5-bisphosphate 4-phosphatase 1)
- PIP4P2 (phosphatidylinositol-4,5-bisphosphate 4-phosphatase 2)
- SYNJ1 (synaptojanin 1)
- VAC14 (VAC14 component of PIKFYVE complex)

GO term: phosphatidylinositol metabolic process
The chemical reactions and pathways involving phosphatidylinositol, any glycophospholipid in which a sn-glycerol 3-phosphate residue is esterified to the 1-hydroxyl group of 1D-myo-inositol.
Identifier: GO:0046488
Synonyms: phosphatidylinositol metabolism; phosphoinositide metabolic process; phosphoinositide metabolism; PtdIns metabolic process; PtdIns metabolism
Parent terms: is a glycerophospholipid metabolic process
Child terms with annotated genes: phosphatidylinositol biosynthetic process (9); phosphatidylinositol catabolic process (1); phosphatidylinositol acyl-chain remodeling (2); phosphatidylinositol dephosphorylation (29)
